# TG(15:0/20:3n6/o-18:0)

Organism: Homo sapiens
Source: Harmonizome dataset HMDB Metabolites of Enzymes
Set type: metabolite
Association: protein-metabolite associations by manual literature curation
Measurement: association by literature curation

Genes (34):
- APOA1 (apolipoprotein A1)
- APOA4 (apolipoprotein A4)
- APOA5 (apolipoprotein A5)
- APOB (apolipoprotein B)
- APOC3 (apolipoprotein C3)
- APOE (apolipoprotein E)
- CD36 (CD36 molecule (CD36 blood group))
- CEL (carboxyl ester lipase)
- CES1 (carboxylesterase 1)
- CETP (cholesteryl ester transfer protein)
- CPT1A (carnitine palmitoyltransferase 1A)
- CPT1B (carnitine palmitoyltransferase 1B)
- CPT2 (carnitine palmitoyltransferase 2)
- DGAT1 (diacylglycerol O-acyltransferase 1)
- DGAT2 (diacylglycerol O-acyltransferase 2)
- LIPA (lipase A, lysosomal acid type)
- LIPC (lipase C, hepatic type)
- LIPE (lipase E, hormone sensitive type)
- LIPF (lipase F, gastric type)
- LIPG (lipase G, endothelial type)
- LPL (lipoprotein lipase)
- MGLL (monoglyceride lipase)
- MOGAT1 (monoacylglycerol O-acyltransferase 1)
- MOGAT2 (monoacylglycerol O-acyltransferase 2)
- MOGAT3 (monoacylglycerol O-acyltransferase 3)
- MTTP (microsomal triglyceride transfer protein)
- P4HB (prolyl 4-hydroxylase subunit beta)
- PLB1 (phospholipase B1)
- PNLIP (pancreatic lipase)
- PNLIPRP1 (pancreatic lipase related protein 1)
- PNLIPRP2 (pancreatic lipase related protein 2 (gene/pseudogene))
- PNPLA3 (patatin like domain 3, 1-acylglycerol-3-phosphate O-acyltransferase)
- PNPLA4 (patatin like domain 4, phospholipase and triacylglycerol lipase)
- SLC27A1 (solute carrier family 27 member 1)

Link: http://www.hmdb.ca/metabolites/HMDB43510
